PAX3 (paired box 3)
Homo sapiens, ChEA3 tissue library, lung

Content: genes co-expressed with the factor in samples of this tissue

Co-expressed genes (300):
AC005307.3, UNCX, RP11-474G23.1, CALR3, KIF4B, RP11-49P4.7, PITX3, AC145212.1, CTD-2139B15.1, HAPLN2, DDX12P, OR10AE3P, DAMA-236L13.20, DAP3, OR8B9P, H2BC13, RP11-109L13.5, H2BC7, FBXO47, ST7L, MAGOHB, AC006486.9, ABCC11, H2BC15, IGF2BP3,
CTB-60B18.22, VAX2, RP11-475E11.9, BOLA2P1, AC006538.4, RRP7BP, ADGRF3, WDR70, GBX2, CT62, RP5-862P8.3, ZNRF2P3, H2AC10P, H2AC11, AF131216.1, ACTR3B, AURKB, PTCD3, KCNK15, RTEL1, CDCA3, KLF2P3, DHX37, ATXN7L2, DNAAF19,
CCDC140, HJURP, RPS6KB2, CTB-14A14.2, TAF13, CRH, VSIG8, AL121578.7, RP11-96L14.8, H2BC4, EXOSC3, LRPPRC, PMS2P4, RCC1, RP11-209A2.1, TEKT4P2, H3C8, RBM15, TROAP, AC018712.2, KHDC4, TCHH, RAD51AP1, WDR4, H2AC3P,
SYCP2L, ADRA2C, AC004987.10, EMG1, H3C10, HOXD11, GJB7, H4C8, ANKRD63, ID3, TPM3, CCDC142, GPHN, NUP43, MECR, RP11-977G19.10, HCG4P5, H4C3, BRME1, RP11-77K12.1, RBM19, RP11-33B1.1, ARHGEF39, PPAN, GARIN5A,
KCTD13, PHF20, MAP3K14, TMEM217, ARMH4, H4C16, SLC45A1, C19orf81, TRMT11, RP11-1021N1.1, USP39, DDX27, UFSP1, ACAD9, DBF4B, CCR10, UBE2C, RP11-53M11.5, RP1-169K13.3, PMS2P1, WT1, MEOX1, L3MBTL1, IGHMBP2, RP11-196G11.1,
CHTF18, RARRES2P11, PUS1, AJM1, CTPS1, RMND1, THUMPD2, DCUN1D4, LNP1, RBM39, ZNF786, FOXL2, GATA4, LUC7L2, NOP2, IFT80, FAM117A, TFPI2, XXBAC-BPG246D15.9, TFAP2A, CCDC137, MORN1, SACK1D, NUP35, AFG2A,
XRCC2, PEX14, AC141586.5, DNAJC11, NPY, RNGTT, NLRP14, KLF14, PUS7, NOP58, PMS2, RAD1, RAD54L, PIBF1, MYBBP1A, CROCCP2, PPP6R3, RP11-22B23.1, SRBD1, RRM2, IPO11, ITFG2, CGAS, TMEM39B, GAPDH,
RFC5, RP1-34B20.21, FIGNL2, PDSS1, OTP, CKS1B, RPS21, TAF2, DDN, NOS2P1, WWOX, FANCA, PHOSPHO2, NAGS, H4C5, MATN1, TFAP2C, RP11-446E24.4, LTO1, DNAH14, RP11-849H4.2, SOX3, ZNF594, PSMD1, PRPF38B,
HNRNPA2B1, SRSF10, TIGAR, DIAPH3, RP11-140C5.3, MNAT1, TATDN1, SRSF2, C21orf58, PMF1-BGLAP, TRAIP, RNF216, MELK, TMPOP1, SPMAP2L, CIP2A, CDCA2, NOM1, ZNF586, UQCRH, ALG8, CDC6, ARL14, C2orf69, ZFP64,
KREMEN2, FAM43B, ZYG11A, CEP128, RBM14-RBM4, PANK4, RP11-262H14.5, MRPS30, GDF9, CPNE8, C5orf34, PRKDC, NPHP3-ACAD11, RP5-874C20.8, MYPN, AC104532.2, RP11-613H2.3, MCM10, PKMYT1, ISL2, TGIF1, AGBL3, DLX2, METTL1, SEMA4D,
CTD-3105H18.16, WRAP53, FAM222B, ANAPC7, RIPPLY2, MMP17, FBF1, CLNS1A, THADA, FAM86GP, HOXA11, CROCCP4, RPS15, BUB1, ARHGEF33, APLF, MYO19, RP1-313L4.4, H2BC26, KCNQ2, UNC93B4, CDCA8, RP11-554D14.2, PPAT, AUNIP,
FLAD1, SART3, WDR3, SPC24, DDX31, FAHD2A, RP3-449O17.1, PYGL, FIP1L1, H2BC18, SDHAF4, PFDN6, RSPH6A, CLTA, POLQ, LEKR1, FHL2, MAGOH, AL358852.1, SMG5, MSH5, NUP155, HOXD9, HELLS, CLEC11A
